Organism: Homo sapiens
Source: Harmonizome dataset HMDB Metabolites of Enzymes
Set type: metabolite
Association: protein-metabolite associations by manual literature curation
Measurement: association by literature curation

Genes (34):
APOA1, APOA4, APOA5, APOB, APOC3, APOE, CD36, CEL, CES1, CETP, CPT1A, CPT1B, CPT2, DGAT1, DGAT2, LIPA, LIPC, LIPE, LIPF, LIPG, LPL, MGLL, MOGAT1, MOGAT2, MOGAT3,
MTTP, P4HB, PLB1, PNLIP, PNLIPRP1, PNLIPRP2, PNPLA3, PNPLA4, SLC27A1

Set: TG(18:2(9Z,12Z)/20:4(8Z,11Z,14Z,17Z)/20:4(5Z,8Z,11Z,14Z))
Link: http://www.hmdb.ca/metabolites/HMDB52775
